Organism: Homo sapiens
Source: Harmonizome dataset GO Biological Process Annotations 2023
Set type: biological process
Association: gene-biological process associations from curated gene annotations
Measurement: association by literature curation

Genes (30):
- SPEF1 (sperm flagellar and cilia associated 1)
- DVL2 (dishevelled segment polarity protein 2)
- CELSR3 (cadherin EGF LAG seven-pass G-type receptor 3)
- FZD3 (frizzled class receptor 3)
- DAAM1 (dishevelled associated activator of morphogenesis 1)
- RAC1 (Rac family small GTPase 1)
- CDC42 (cell division cycle 42)
- PRICKLE2 (prickle planar cell polarity protein 2)
- ARHGEF19 (Rho guanine nucleotide exchange factor 19)
- SMURF2 (SMAD specific E3 ubiquitin protein ligase 2)
- FZD7 (frizzled class receptor 7)
- DVL1 (dishevelled segment polarity protein 1)
- PKHD1 (PKHD1 ciliary IPT domain containing fibrocystin/polyductin)
- SMURF1 (SMAD specific E3 ubiquitin protein ligase 1)
- TIAM1 (TIAM Rac1 associated GEF 1)
- SAPCD2 (suppressor APC domain containing 2)
- WNT11 (Wnt family member 11)
- NPHP3 (nephrocystin 3)
- DACT1 (dishevelled binding antagonist of beta catenin 1)
- FZD2 (frizzled class receptor 2)
- PRICKLE1 (prickle planar cell polarity protein 1)
- CELSR1 (cadherin EGF LAG seven-pass G-type receptor 1)
- RHOA (ras homolog family member A)
- VANGL1 (VANGL planar cell polarity protein 1)
- VANGL2 (VANGL planar cell polarity protein 2)
- WNT7A (Wnt family member 7A)
- FZD6 (frizzled class receptor 6)
- WNT5A (Wnt family member 5A)
- DVL3 (dishevelled segment polarity protein 3)
- CELSR2 (cadherin EGF LAG seven-pass G-type receptor 2)

Gene list: regulation of establishment of planar polarity
Any process that modulates the rate, frequency or extent of the establishment of planar polarity, the coordinated organization of groups of cells in a tissue, such that they all orient to similar coordinates. (Gene Ontology, GO_0090175)
Link: http://amigo.geneontology.org/amigo/term/GO_0090175
